CRX (cone-rod homeobox)
Homo sapiens, ChEA3 tissue library, all tissues

Content: genes co-expressed with the factor in samples of this tissue

Co-expressed genes (300):
TCF23, ZBTB8B, TRIM73, ZBTB8A, CA5A, AP4S1, RP11-307A17.2, MTO1, MCF2L2, SAG, TSPAN10, C2orf92, CRPPA, ARHGAP42P5, ZNF713, RP5-1000K24.2, ZNF506, TSLIG3C, YWHAQP5, ZNF793, CMB9-22P13.1, HCAR1, CNKSR3, RP11-15G8.1, AP006285.1,
AP006285.2, MORN3, ZNF70, CFAP97D1, DUXAP7, ZBTB3, USHBP1, ATP1A4, NOX4, PCDHB1, FAM221A, PKD1L2, ZNF554, ZNF716, PDE6A, ZNF556, CATSPERG, C2orf81, EFCAB11, DISP2, CTD-2521M24.4, GTF2IRD2, P2RX5-TAX1BP3, OPRD1, KCNG4,
RPS6KA5, AC016712.1, PGBD4, OPA3, C5AR2, ZNF674, ZNF665, SLC35E3, AC074019.2, MOGAT3, CTC-281F24.3, TMEM213, CNR2, ZNF726, CHST12, CIBAR1P2, RP11-229P13.2, TMEM266, AC156455.2, MPV17L, NCMAP, ZNF99, HYPK, OLA1P3, LHFPL5,
ZNF26, POLN, NUGGC, BCAS4, CCNB3P1, TRIM72, SCLY, ZBTB25, C4orf36, NPFFR1, RP11-2I17.1, TLCD2, PDZD7, CEACAM22P, CDKL5, RILPL1, ZNF101, GEMIN6, GABPB2, ZNF891, ZNF8, FOXL2NB, ACKR2, HAP1, OR7D2,
SLC14A2, RP1-34L19.1, ADGRD2, HELB, RGR, LRMDA, ZNF774, RPLP0P2, HINFP, AC073065.3, CCDC38, FBXO48, ZNF385C, TAF8, ZNF347, KCNMB1, RPS6P20, GALR1, INGX, WTIP, ASB18, AC110926.4, KB-1980E6.2, ACBD7, DHODH,
MKRN9P, LRRC57, IHO1, ACOT11, CFAP74, C6orf141, PCDHA9, ZNF382, XPNPEP3, RP11-566K19.12, KIR3DX1, ZNF557, ZNF383, ATP6AP1L, FAM153CP, STRC, OLA1P2, IZUMO2, SLC19A4P, ZNF527, RSKR, RP11-286N22.8, PEX26, EBPL, METTL2A,
PRSS27, MTFMT, STMND1, PPP5D1P, CCDC122, C1orf167, METTL2B, TSLIG1, ASPA, MARVELD2, PKD2L2, GSTO2, IGHVII-30-43, HSPE1P10, BNIP3P37, STPG1, ETF1P2, RP11-339B9.1, PLA2G4C, GHSR, SLC36A2, HRH4, KCTD19, TMEM236, NMNAT1,
RAD52, SLC25A16, MANSC1, WFDC8, SH2D3A, HNRNPA1P54, AC083899.1, RNFT2, CEP112, CTC-543D15.1, GTF2IP7, RP11-1016B18.1, DMAC2L, CYP3A43, KLHL33, DAPK2, BCL2L15, LDHBP1, ZKSCAN3, ZNF283, L2HGDH, RP11-648O15.1, IL12RB1, ZNF843, LYPD5,
RP11-570L14.1, SPATA7, HTN1, LRTOMT, DOCK8-AS1, SLC27A5, DAND5, ALG14, RHBG, NOS1, AC005281.1, PCDHGA8, WDPCP, C15orf40, MPLKIP, RP3-499B10.3, AC111200.2, ORC6, AC012454.4, FAM227A, ZNF707, ZNF835, NEK5, AMD1P4, LYRM4,
PAAF1, RP11-809N15.3, ZYG11A, SEC14L6, PCDHB13, FFAR4, CA6, ELOCP33, OTUD6A, AC010287.1, CFAP92, PLA2G2C, RP11-44F14.1, TCEANC2, PDE4C, ASB3, SLC9A4, RP11-515E23.1, AC000367.1, TMEM105, ZNF320, ZNF470, MED15P9, MARCKSL1P2, RP1L1,
APOBEC3D, GATD1, FAAP24, RP11-586D19.1, FAM9C, ZNF568, PTGES3L, SPIRE2, CCDC30, WNT9B, RP11-153I24.5, PTGR2, HMGB1P8, RP11-347C12.3, AL354828.2, ZNF829, RDH13, HYKK, C9orf85, RP11-44M6.3, RP11-74M13.4, WDR97, CHAF1B, TMEM192, MTND4P30,
SLC60A2, LY6G5C, ACOXL, AP1M1, PDE11A, RP4-701O16.5, OPHN1, SBF2, RP11-455G16.1, USP8, ADAM29, SLC26A8, MYCBPAP, RP11-111M22.2, INO80C, KCNA7, ERO1A, TRUB2, TRAPPC2, CABP4, FER1L5, ZNF626, ZNF431, CYP27C1, SCAND2P
